GO term: BMP signaling pathway
Species: Rattus norvegicus
Database: Gene Ontology annotations
Description: The series of molecular signals initiated by the binding of a member of the BMP (bone morphogenetic protein) family to a receptor on the surface of a target cell, and ending with the regulation of a downstream cellular process, e.g. transcription.
Identifier: GO:0030509
Synonyms: BMP signalling pathway; bone morphogenetic protein signaling pathway; bone morphogenetic protein signalling pathway
Parent terms: is a transforming growth factor beta receptor superfamily signaling pathway; part of cellular response to BMP stimulus
Aspect: biological process
Evidence codes: IBA biological aspect of ancestor; IDA direct assay; IEA electronic annotation; IMP mutant phenotype; ISO sequence orthology; ISS sequence or structural similarity; TAS traceable author statement

Genes annotated directly (26):
- Usp15 (ubiquitin specific peptidase 15): involved in, ISS; ISO
- Bmp5 (bone morphogenetic protein 5): involved in, IBA; ISO
- Acvr2a (activin A receptor type 2A): acts upstream of or within, ISO | involved in, ISS; ISO
- Lefty1 (left right determination factor 1): involved in, IBA; IEA
- Gdf6 (growth differentiation factor 6): acts upstream of or within, ISO | involved in, ISS; IBA; IEA; ISO
- Rgma (repulsive guidance molecule BMP co-receptor a): acts upstream of or within, ISO | involved in, IEA
- Gdf7 (growth differentiation factor 7): acts upstream of or within, ISO | involved in, ISO
- Megf8 (multiple EGF-like-domains 8): involved in, ISS (results in morphogenesis of ophthalmic nerve); ISO
- Rgmb (repulsive guidance molecule BMP co-receptor b): acts upstream of or within, ISO | involved in, IBA; IEA
- Bmp10 (bone morphogenetic protein 10): acts upstream of or within, ISO | involved in, IBA; IEA; ISO
- Bmp2 (bone morphogenetic protein 2): acts upstream of or within, ISO | involved in, IDA PMID:12398941; IBA; IEA; ISO
- Acvrl1 (activin A receptor like type 1): acts upstream of or within, ISO | involved in, IBA; ISO
- Bmp4 (bone morphogenetic protein 4): acts upstream of or within, ISO | involved in, ISS; IBA; ISO
- Bmpr1b (bone morphogenetic protein receptor type 1B): acts upstream of or within, ISO | involved in, ISO
- Smad5 (SMAD family member 5): acts upstream of or within, ISO | involved in, ISS; IBA; IEA; ISO
- Sostdc1 (sclerostin domain containing 1): involved in, IEA
- Smad9 (SMAD family member 9): acts upstream of or within, ISO | involved in, IBA; ISO
- Lefty2 (Left-right determination factor 2): involved in, IBA; IEA
- Msx1 (msh homeobox 1): acts upstream of or within, ISO | involved in, IEA
- Hjv (hemojuvelin BMP co-receptor): acts upstream of or within, ISO | involved in, IBA; ISO
- Bmp7 (bone morphogenetic protein 7): acts upstream of or within, ISO | involved in, TAS PMID:12927798; IBA; IEA; ISO
- Bmp6 (bone morphogenetic protein 6): acts upstream of or within, ISO | involved in, IBA; IEA; ISO
- Bmpr2 (bone morphogenetic protein receptor type 2): acts upstream of or within, ISO | involved in, IEA; ISO
- Acvr1 (activin A receptor type 1): involved in, IBA; ISO
- Smad1 (SMAD family member 1): acts upstream of or within, ISO | involved in, IMP PMID:16020542; ISS; IBA; ISO
- Bmpr1a (bone morphogenetic protein receptor type 1A): acts upstream of or within, ISO | involved in, ISS; IBA; IEA; ISO

Genes annotated directly: involved in, IEA; ISO (8):
Bmper, Dlx3, Usp9x, Slc39a5, Hivep1, Ddx5, Tgfbr3, Smurf1

Genes annotated directly: involved in, IBA (6):
Bmp8b, Amhr2, Gdf3, Scube1, Scube3, Scube2

Genes annotated directly: involved in, IBA; IEA; ISO (6):
Gdf2 Gdf5 Sack1g Smad4 Smad6 Tmem100

Genes annotated directly: acts upstream of or within, ISO (29):
- Smpd3 (sphingomyelin phosphodiesterase 3)
- Mirlet7d (microRNA let-7d)
- Mirlet7c-2 (microRNA let-7a-3)
- Ext1 (exostosin glycosyltransferase 1)
- Znf8 (zinc finger protein 8)
- Egr1 (early growth response 1)
- Comp (cartilage oligomeric matrix protein)
- Mirlet7b (microRNA let-7b)
- Ecsit (ECSIT signaling integrator)
- Lef1 (lymphoid enhancer binding factor 1)
- Mir125a (microRNA 125a)
- Ror2 (receptor tyrosine kinase-like orphan receptor 2)
- Mirlet7a1 (microRNA let-7a-1)
- Twsg1 (twisted gastrulation BMP signaling modulator 1)
- Mirlet7f2 (microRNA let-7f-2)
- Mirlet7a-2 (microRNA let-7a-2)
- Mir147 (microRNA 147)
- Mirlet7f-1 (microRNA let7f-1)
- Dsg4 (desmoglein 4)
- Etv2 (ETS variant transcription factor 2)
- Mir23a (microRNA 23a)
- Fst (follistatin)
- Mirlet7f-1os (microRNA let7f-1, opposite strand)
- Msx2 (msh homeobox 2)
- Mir122 (microRNA 122)
- Mir210 (microRNA 210)
- Vsir (V-set immunoregulatory receptor)
- Zcchc12 (zinc finger CCHC-type containing 12)
- Id1 (inhibitor of DNA binding 1)

Genes annotated directly: involved in, ISO (16):
- Scx (scleraxis bHLH transcription factor)
- Atf2 (activating transcription factor 2)
- Hfe (homeostatic iron regulator)
- Chrdl1 (chordin-like 1)
- Nog (noggin)
- Nfia (nuclear factor I/A)
- Chrd (chordin)
- Pou5f1 (POU class 5 homeobox 1)
- Runx2 (RUNX family transcription factor 2)
- Tmem119 (transmembrane protein 119)
- Pparg (peroxisome proliferator-activated receptor gamma)
- Dlx5 (distal-less homeobox 5)
- Mapk3 (mitogen activated protein kinase 3)
- Pdcd4 (programmed cell death 4)
- Mir21 (microRNA 21)
- Acvr2b (activin A receptor type 2B)
